DIOA
Homo sapiens, Probes & Drugs

Targets (4):
- SLC12A4 (solute carrier family 12 member 4): inhibitor
- SLC12A5 (solute carrier family 12 member 5): inhibitor
- SLC12A6 (solute carrier family 12 member 6): inhibitor
- SLC12A7 (solute carrier family 12 member 7): inhibitor
